ventricular cardiomyopathy
Mus musculus, Mouse Genome Informatics, Mammalian Phenotype annotations of single-gene genotypes

diseases of the ventricles of the heart

Identifier: MP:0002952
Parent terms: is a cardiomyopathy

Genes whose perturbation gives this phenotype (7):
- b2b1835Clo: b2b1835Clo/b2b1835Clo
- Bin1 (bridging integrator 1): Bin1<tm1Gcp>/Bin1<tm1Gcp> PMID:12773571
- Calr (calreticulin): Calr<tm1Star>/Calr<tm1Star> PMID:10739657
- Ccn3 (cellular communication network factor 3): Ccn3<tm1Cabo>/Ccn3<+> PMID:18289368; Ccn3<tm1Cabo>/Ccn3<tm1Cabo> PMID:18289368
- Ltbp4 (latent transforming growth factor beta binding protein 4): Ltbp4<Gt(U3Cre)1Vmel>/Ltbp4<Gt(U3Cre)1Vmel> PMID:12208849
- Ppp1r13l (protein phosphatase 1, regulatory subunit 13 like): Ppp1r13l<tm1.1Xlu>/Ppp1r13l<tm1.1Xlu> PMID:25691752
- Tpbpa (trophoblast specific protein alpha): b2b1247Clo/b2b1247Clo
